Organism: Homo sapiens
Source: Harmonizome dataset DisGeNET Gene-Disease Associations
Set type: disease
Association: gene-disease associations curated from genetic association studies
Measurement: genetic association by data aggregation from genome-wide association and other genetic association studies

Genes (7):
ARG1, MAP3K5, MBP, OLIG2, SOD1, XBP1, ZBTB11

Gene list: Degenerative Myelopathy
Link: https://www.disgenet.org/browser/0/1/0/C0270780
